ATP6V0C
Homo sapiens, miEAA, NPInter mature

microRNAs (9):
- hsa-miR-183-3p
- hsa-miR-1197
- hsa-miR-3196
- hsa-miR-191-3p
- hsa-miR-608
- hsa-miR-3184-5p
- hsa-miR-873-5p
- hsa-miR-492
- hsa-miR-3180-3p
